Organism: Homo sapiens
Source: Enrichr library Rare Diseases GeneRIF Gene Lists
Set type: genes associated with a disease
Resource: https://www.ncbi.nlm.nih.gov/gene/about-generif

Genes (38):
COL2A1, GDF5, TGFB1, RYR1, AAGAB, DKK1, IL6, CHST3, ASPN, SMARCAL1, PAPPA2, CALCA, PEPD, FBN1, SCN4A, HOXD9, WDR73, MASP1, SOX9, HSPG2, VDR, SCIN, TBX4, PITX1, TGFBR2,
CCN6, CX3CR1, ADAM12, HOXB9, MASP2, SYNGAP1, LONP1, UQCC1, ESR1, ATP2B4, COL1A1, KMT2A, COL6A4P1

Gene set: Developmental dysplasia of hip
